Organism: Caenorhabditis elegans
Source: WormBase development annotations

Genes expressed at this stage: WBPaper00040986 (56):
alr-1, ama-1, attf-4, C25D7.10, C50F7.5, cdc-5L, ceh-16, ceh-21, ceh-41, ceh-43, ceh-6, cep-1, cnd-1, dhhc-10, die-1, dsl-1, egl-27, egl-5, elt-1, elt-6, eor-1, F21D5.9, fkh-4, gadr-1, ges-1,
glp-1, lin-26, lin-39, lsy-27, mab-5, madf-10, mnm-2, moe-3, myrf-2, nfyb-1, nhr-171, nhr-23, nhr-25, nhr-49, nhr-68, nhr-69, pal-1, pgp-3, pha-4, R144.3, rad-54.L2, rbm-26, saeg-2, sdz-28, sup-37,
swsn-7, tbx-8, tps-2, ttx-3, unc-130, zip-8

Life stage: 421 min post first-cleavage Ce
The time period encompassing the 421st minute post first cleavage at 20 Centigrade with respect to Sulston's lineage tree.
Identifier: WBls:0000532
Parent terms: is a occurrent; is a C. elegans life stage occurring during 1.5-fold embryo; part of 1.5-fold embryo Ce
